Disease: pulmonary artery disease
Species: Homo sapiens
Database: Rat Genome Database disease ontology annotations
Description: An artery disease that is located in the lungs.
Identifier: DOID:60001
Parent terms: is a artery disease; is a lung disease
Child terms with annotated genes: pulmonary embolism (51)
Evidence codes: ISO sequence orthology

Genes annotated directly (1):
- GSN (gelsolin): severity, ISO PMID:12654637

Further genes annotated to more specific terms (51):
- BHMT (betaine--homocysteine S-methyltransferase)
- CAT (catalase)
- CCL2 (C-C motif chemokine ligand 2)
- CCN2 (cellular communication network factor 2)
- CFTR (CF transmembrane conductance regulator)
- COL4A1 (collagen type IV alpha 1 chain)
- CX3CL1 (C-X3-C motif chemokine ligand 1)
- CX3CR1 (C-X3-C motif chemokine receptor 1)
- DAB2IP (DAB2 interacting protein)
- DNASE1L3 (deoxyribonuclease 1L3)
- EDN1 (endothelin 1)
- EIF2S3 (eukaryotic translation initiation factor 2 subunit gamma)
- EPO (erythropoietin)
- F13A1 (coagulation factor XIII A chain)
- F2 (coagulation factor II, thrombin)
- F3 (coagulation factor III, tissue factor)
- F5 (coagulation factor V)
- FGA (fibrinogen alpha chain)
- FGB (fibrinogen beta chain)
- FGG (fibrinogen gamma chain)
- FTO (FTO alpha-ketoglutarate dependent dioxygenase)
- GC (GC vitamin D binding protein)
- HLA-DPB1 (major histocompatibility complex, class II, DP beta 1)
- HP (haptoglobin)
- HRG (histidine rich glycoprotein)
- HTR4 (5-hydroxytryptamine receptor 4)
- KCNA1 (potassium voltage-gated channel subfamily A member 1)
- KLKB1 (kallikrein B1)
- MERTK (MER proto-oncogene, tyrosine kinase)
- MFN2 (mitofusin 2)
- MMP2 (matrix metallopeptidase 2)
- MMP9 (matrix metallopeptidase 9)
- MTHFR (methylenetetrahydrofolate reductase)
- MYBPC3 (myosin binding protein C3)
- NOS3 (nitric oxide synthase 3)
- NPPB (natriuretic peptide B)
- PLAT (plasminogen activator, tissue type)
- PLAU (plasminogen activator, urokinase)
- PROC (protein C, inactivator of coagulation factors Va and VIIIa)
- PROS1 (protein S)
- SELENON (selenoprotein N)
- SERPINC1 (serpin family C member 1)
- SERPINE1 (serpin family E member 1)
- SERPINF2 (serpin family F member 2)
- SMARCAL1 (SNF2 related chromatin remodeling annealing helicase 1)
- SPTLC1 (serine palmitoyltransferase long chain base subunit 1)
- TBXA2R (thromboxane A2 receptor)
- TBXAS1 (thromboxane A synthase 1)
- THBD (thrombomodulin)
- VCAM1 (vascular cell adhesion molecule 1)
- XDH (xanthine dehydrogenase)
